MST1
Homo sapiens, Harmonizome dataset Pathway Commons Protein-Protein Interactions

macrophage stimulating 1. The protein encoded by this gene contains four kringle domains and a serine protease domain, similar to that found in hepatic growth factor. Despite the presence of the serine protease domain, the encoded protein may not have any proteolytic activity. The receptor for this protein is RON tyrosine kinase, which upon activation stimulates ciliary motility of ciliated epithelial lung cells. This protein is secreted and cleaved to form an alpha chain and a beta chain bridged by disulfide bonds. [provided by RefSeq, Jan 2010] (NCBI Entrez Gene Database, 4485)

Link: http://www.ncbi.nlm.nih.gov/gene/4485
Set type: interacting protein
Association: protein-protein associations from low-throughput or high-throughput protein-protein interaction data
Measurement: association by data aggregation

Genes (19):
AKT1, DAXX, FOXO3, H2BC21, HNF4A, ICAM1, ITGAM, ITGB2, KLKB1, LATS1, MARK1, MOB1A, MOB1B, MST1R, NRF1, SCRIB, SERPINA3, STK11, TMPRSS11D
